embryonic morphogenesis
Gallus gallus, Gene Ontology annotations

The process in which anatomical structures are generated and organized during the embryonic phase. The embryonic phase begins with zygote formation. The end of the embryonic phase is organism-specific. For example, it would be at birth for mammals, larval hatching for insects and seed dormancy in plants.

Identifier: GO:0048598
Synonyms: embryonic anatomical structure morphogenesis
Parent terms: is a anatomical structure morphogenesis; part of embryo development
Child terms with annotated genes: lens placode formation (1); auditory receptor cell morphogenesis (4); embryonic heart tube morphogenesis (22); pericardium morphogenesis (6); optic vesicle morphogenesis (1); gastrulation (64); embryonic body morphogenesis (1); morphogenesis of embryonic epithelium (34); midbrain-hindbrain boundary morphogenesis (1); initiation of neural tube closure (1); otolith morphogenesis (5); floor plate morphogenesis (1); embryonic appendage morphogenesis (27); embryonic nail plate morphogenesis (2); inner ear morphogenesis (30); outer ear morphogenesis (2); middle ear morphogenesis (3); embryonic digit morphogenesis (15); embryonic organ morphogenesis (106); embryonic ectodermal digestive tract morphogenesis (1); embryonic hindgut morphogenesis (1); embryonic neurocranium morphogenesis (2); embryonic viscerocranium morphogenesis (5); semicircular canal morphogenesis (5); convergent extension involved in gastrulation (2); embryonic retina morphogenesis in camera-type eye (4); mesodermal to mesenchymal transition involved in gastrulation (2); olfactory placode morphogenesis (2); cochlea morphogenesis (7)
Aspect: biological process
Evidence codes: IBA biological aspect of ancestor; IEA electronic annotation; ISS sequence or structural similarity

Genes annotated directly (3):
- FLRT3 (fibronectin leucine rich transmembrane protein 3): involved in, ISS; IEA
- RCJMB04_12m8: involved in, IEA; ISS
- YBX1 (Y-box binding protein 1): involved in, ISS

Genes annotated directly: involved in, IBA (4):
EYA4, MSX1, MSX2, ROCK2

Genes annotated directly: involved in, IEA (5):
C2orf49, FBN2, FBN3, PROX1, TMED2

Further genes annotated to more specific terms (203):
VANGL2, UGDH, ZIC1, IRX5, A0A8V0XTP1, LRIG2, ZIC3, ITGB2, TWIST1, CCDC39, MPP5, MESP1, OFD1, RTF1, MFAP5, SP8, PCK1, NBL1, WNT8A, GREM1, CCDC103, BRD3, NIPBLZ, RALA, TASOR,
ECE1, MTHFD1, PRICKLE1, ITGB5, ATVR1, INTU, CHD7, GATA3, NPHP3, HOXB4, SIX5, ITGB1, EOMES, TBX18, NIPBL, TBX20, HOXA4, ALDH1A2, AHDC1, LAMA3, IGF1, ACVR2A, DSCAML1, HOXA11, GDNF,
CDH2, ATOH8, DVL1, SCRIB, CER1, TCAP, SOX21, TAF10, IRX1, LMBRD1, SHH, PHACTR4, A0A8V0XN14, SPARC, GATA4, SOX17, DUSP1, TSKU, NOG, CDH7, A0A8V0ZI40, CRB2, NR4A3, ITGA7, SOX7,
MMP2, CACNA1C, STRA6, LRP2, RBPMS2, SMO, PDGFRA, TBX5, NECTIN3, HOXB3, CTNNB1, WNT11, NOTO, PAF1, GNOT2, KDM2B, ACVR2B, LOC769000, TMIE, FGF2, ID2, WLS, A0A8V0ZWL3, NOTCH2, SIX3,
MIXL1, ITGB3, HOXB9, DLL1, LOC121107687, WDR60, PITX2, FGF8, HOXA1, LOC107049953, TCF21, PDZD7, HDAC1, VASP, MTHFD1L, NODAL, WHRN, DNAAF1, KCNQ1, WDPCP, TBXT, TBX2, SETD2, MYO6, ITGA3,
GSC, COL12A1, PTCH1, POU3F4, ITGA4, LRIG3, DEAF1, DLL4, TBX19, SALL1, COL6A1, EFEMP1, RYR2, HOXD9, BMP4, OSR1, DACT1, TGFB2, MESP2, COL8A1, WNT3A, CTR9, NOTCH1, LAMB1, A0A8V1A7R6,
NECTIN1, HOXA9, DUSP4, HIPK2, CDC73, SMAD2, HOXC9, IRX2, AFF3, KDF1, LHX1, MAP3K20, HOXC11, CLRN2, OTOP1, TRAF6, GRHL3, HOXD4, MMP15, DUSP5, ASB2, HSPA8, PCK2, ITGAV, HES1,
TTC39C, FBN1, MSGN1, HOXA3, HOXD11, BMP5, MYO3B, NEUROD1, MMP9, FN1, WNT2B, MFAP2, SOX11, SOBP, LRIG1, TH, EPHB2, TBX3, ITGA2, PLXNB2, HOXD3, ITGA8, INHBA, ALX1, IHH,
FGFR2, BMP7, CCDC40
